H2AFZ (part 1 of 4)
Homo sapiens, Harmonizome dataset ENCODE Transcription Factor Targets

H2A histone family, member Z. Histones are basic nuclear proteins that are responsible for the nucleosome structure of the chromosomal fiber in eukaryotes. Nucleosomes consist of approximately 146 bp of DNA wrapped around a histone octamer composed of pairs of each of the four core histones (H2A, H2B, H3, and H4). The chromatin fiber is further compacted through the interaction of a linker histone, H1, with the DNA between the nucleosomes to form higher order chromatin structures. This gene encodes a replication-independent member of the histone H2A family that is distinct from other members of the family. Studies in mice have shown that this particular histone is required for embryonic development and indicate that lack of functional histone H2A leads to embryonic lethality. [provided by RefSeq, Jul 2008] (NCBI Entrez Gene Database, 3015)

Link: http://www.ncbi.nlm.nih.gov/gene/3015
Set type: transcription factor
Association: target gene-transcription factor associations by binding of transcription factor near transcription start site of gene
Measurement: transcription factor DNA-binding by ChIP-seq

Genes (10935):
ABL2, CEP20, MIR4453, GK, HACL2, COMMD4, MIR5095, LINC01618, FTHL17, DENND2C, CHIT1, AMZ1, EMD, CCL18, FOXI2, EVC2, LPXN, CSNK2A2, CCER1, GTF2E2, FBXL21P, KIF1C, CTDSP2, METAP1, KIF5B,
HSD17B10, MIR199A2, MIR4289, EDN1, C19orf47, KRTAP4-6, MEDAG, GPR119, F8, DBH, MARK1, COX10, CORT, HCRTR1, GNB1, ABHD16B, MIR3201, MIR3180-4, CD3D, GID8, GPX7, GMPR, ARHGAP19, EEFSEC, FBXO6,
CDKL1, FAM90A1, FAM167A, LOC100133091, MEN1, MAP9, FIRRM, GNG3, CERS5, DLD, BCKDHB, DBIL5P, MIR1469, GTF3C5, KRI1, MIR521-1, FAM153CP, LAMTOR3, ZBED11, MIR9-1, MLXIPL, ARSL, FBLIM1, GPRC5A, CRLF1,
MAD1L1, CXXC1, LOC653712, BMP2K, COMMD3-BMI1, CFAP144P1, C2CD2L, IL13RA2, COL8A2, GDPGP1, CASP8AP2, CLDN10, POPDC1-AS1, CLEC4A, CSNK1A1, EFHD2, ECHS1, KIAA1958, H3C8, CCDC63, MIR202, BTRC, ME2, C19orf38, LINC00240,
MKRN3, LOC100131564, MIR4754, LTA4H, COL5A1, ADGRG5, AUH, ARL10, CCND1, FGFBP2, KIAA0586, JOSD2, BIVM, KLK13, LAIR1, DNAJC5G, DKK4, SPMIP7, ELOF1, MIR371A, DSC3, LTAP1, LOC391322, KCTD15, GRID2,
CMPK2, ADGRA1, ACSM1, MAGEA10, MIR4462, DYNC1LI1, CAD, GPR141, MGST3, HAPLN4, CTU2, RRM2, MED27, GPR12, FARP1, GORASP1, COA7, ALOX15B, RMC1, IMMP1L, IGSF21, HNMT, APOBEC1, KRTCAP2, EIF1AD,
MIOS, SIRAL1, FAM47E, STUM, CPNE7, CCDC59, FBXL14, GLIS1, FASTKD2, MIR34A, DAZAP2, CEP19, F11R, MIR298, EVI2A, LOC100128288, FGF18, LOC100134368, CDC14A, GARIN6, ATG16L1, ASB16, F3, HNRNPA3P1, ARL14EP,
GRAMD4, LOC100507564, LEAP2, LINC03122, GABRD, CTCFL, MAEA, AGBL3, CD244, LPAR5, FBXL9P, MED12L, MIR4282, ADARB2, CLUHP3, IL24, MIR3678, CD2, MIR4651, ELAVL3, LSR, INVS, MIR496, FRRS1L, KLRC2,
CCNP, HOXD4, ATL2, DDX46, HSPA5, MIR4738, LDLRAD2, AHI1, IRGM, MIR1288, GFM1, H2BW2, FKBP4, ATF3, LOC283914, EFCAB7, EMX2, KCNT1, DPYSL5, DNAJB2, ELP2, CD68, LOC100506178, CDR2L, HES1,
HIGD1C, HSD17B4, AZI2, DUSP16, ARMCX3, GAL3ST4, IL1R1, DBI, CEP170, MCCC1, MIR3198-2, MIR650, IFNA7, FAM74A3, ICOS, BOLL, MIR4295, ASCC1, MIR193B, KRTAP3-1, LINC00115, INF2, FDPS, MIR1182, MIR4473,
AANAT, GOLGA7, INSYN2B, ARL5A, DST, MIR4679-2, DNAJC5, CDAN1, CHST1, FAM181A-AS1, DPPA4, AVPR2, ACTR1A, MIXL1, MIR4520-2, HRAS, GK2, MIRLET7E, LRRC26, CUL4B, ATP1B1, CMIP, MACIR, GRXCR2, ABCA15P,
IL36R, MIR4779, MCL1, AQP12B, GBP1, ACTA2, GALNT3, ARHGAP40, MIR3692, HTRA1, ENKUR, FOXM1, CKMT1B, KNSTRN, GABRA5, FHL1, ARHGAP22, CREBZF, INPP5E, AZGP1, MAGT1, C6orf132, CLPB, CHD4, CTSF,
LIMD1, CFAP161, LY6E-DT, EVA1B, KCNA4, ANP32E, CPA3, MIR4276, DKFZp451B082, ALDOA, FAM217A, QTMAN, FBXL7, AGGF1, HLA-L, AFDN-DT, MAP6, NAXE, FAM32A, ACOX2, ATP5IF1, MAP4K1, MIR190A, MIR1-1, BEND6,
EDIL3, LCAT, LOC100506895, CDK11B, BICD1, MIR100HG, CREB3L4, CCL4, DPP6, FAM120B, EPHB2, LMAN1, KRTAP9-9, B4GALT3, LOC641746, CXXC4, AMELY, DYM, CCNE1, C1orf54, SPEN-AS1, KRTAP19-7, CHST2, MDP1, FAM86EP,
CRYGA, CCDC152, MEMO1, CHST10, HSP90B3P, H4C8, GIPC2, MIR4482, FAP, FBXO2, KIF22, MIR3688-1, CPB1, MIR4277, IGFL2, KIF2B, ATG4D, KDM2A, CCNB3, HSF2, ATXN7L1, CAPN12, KHK, ABI2, EN1,
MIR3145, PPDPFL, CNIH2, LCE3A, KRTAP4-11, FRMD8, JAM2, IDS, SMIM29, MICOS10, H3C10, GNG5, MIR3141, MED7, CDIPT, MIR4768, KCNU1, CCZ1, ARHGEF3, KRTAP19-2, GIMAP6, GRK1, MINDY3, LAMB1, CCDC102B,
CHCHD10, MIB1, DRG2, ERV3-1, GOLGA1, DAB2, COG4, C2CD4C, HS1BP3, EHD3, LRPPRC, FUT4, IAPP, ADPRHL1, MIAT, EPN2, BEX2, DNAJB7, DENR, MIPOL1, SACK1E, FCSK, CXCL14, KDM2B, APBB2,
C16orf95, CTTNBP2NL, HIPK4, AIRE, LOC153684, AASDHPPT, CC2D2B, MIR219A2, ANKRD20A3P, COL8A1, DTD1, DOCK3, GPAM, MIRLET7C, C7, DDX56, FUT2, LDOC1, DLG5, ECI1, LOC100128682, DRICH1, LOC100128714, GPRASP1, HTR1D,
C1orf116, ERAP1, DCLRE1B, PLAAT5, HNRNPL, GPR149, LRRN1, LOC339803, MDN1, TRIR, DNAJA1, CYB561, INPP5B, CYP27A1, GPHB5, MIR4698, HSBP1, FOXO1, FGF12, DUSP26, CCL15, CPB2, KCTD17, ACACA, ABCC2,
FCGBP, CD8B, ADCY5, CASP4, LOC340017, EEF2K, GIP, CEP68, CYB561D1, GPC1, MKLN1, MIR3975, BORCS5, EEF1G, MED29, SIRAL2, GABRB3, KLHL3, MIR4285, GNAS-AS1, GUCY1A1, CHAMP1, MIR4764, BCAR3, FOXK1,
LOC100422737, ACTR8, HERC2, CRTAC1, DRD2, MIR4671, CAPZA2, BCAS3, KBTBD11, CFAP276, FLJ45513, CHURC1-FNTB, IQSEC2, CSNK1G3, ANXA2, CUEDC2, LZTS2, MCPH1, FLNA, MIR1229, FGF16, MIR4442, EXOSC9, H2AC14, ADAM7,
ARMCX6, KRT8, INHA, MIR933, EBI3, H2BC15, AMBRA1, MIR657, ARFGEF2, F12, HSPA8, FCN3, CLEC4D, ALDH4A1, FGD1, COPB1, CA5A, CEBPA, FABP9, C8orf44-SGK3, CKAP2, AOX2P, RAB5IF, ADIPOR1, ISG15,
IFT81, CEL, BRMS1L, MIR4500HG, APPL2, LOXL4, CERK, LOC100289361, ITGB4, EIF4EBP1, RMP64, BCL7A, DEK, MIR1245A, BLVRA, MCM3AP-AS1, LINC00619, MAN1C1, CLVS1, CD86, EFNA1, CHURC1, KLHL15, CCND2, DMPK,
PABIR2, PUDP, ENTREP1, CALCA, MIR4781, CNPY2, GPHRB, COG2, MIR1260A, LDHA, LANCL2, ADIPOQ, EBAG9, CYP24A1, IFT74, FBXL20, MIR489, CRYAA, MAP3K1, ANGPTL4, DAPK1, MAGI3, DPH6, LUZP1, ADAD1,
KRTAP12-1, IL5RA, HEATR4, MIR3960, DCAF10, CFAP300, GBA2, CLIC4, MIR3128, CSF2, CACNA2D4, CFD, FBXW10, IGSF22, MIR17HG, HMGXB4, LAMB2, CD3G, KCNE2, FAM124A, DAG1, CALCB, CHP2, CDIP1, HNRNPLL,
MDFI, BRCA1, MIR1471, LMF2, CHORDC1, MARK4, HBE1, GDPD3, EFEMP1, CADM3, KIAA1586, ANPEP, HOOK2, BRPF1, DAAM1, LIMS1, MAP7D1, GMPR2, DPH5, LOC157273, ICA1L, BORCS7, DNTT, ADGRF2P, MDS2,
LCE1D, MALT1, LINC00290, DENND10, AK4, HSPA12A, DARS1, MIR3652, CLPX, FAM174A, RIOX1, DDAH1, KCTD18, CALCR, ATG4B, HOXA2, EP300, GAGE4, ANGPTL6, GLB1L2, MIR3663, MIR4429, MIR3680-1, ACOX1, MFGE8,
CCIN, MEX3C, C19orf12, LOC284837, LIX1, CAND2, MCF2L2, TWNK, AP5Z1, CSNK1A1L, GATA1, CGA, KRTAP19-1, ANXA7, MIR3688-2, EIF5A, KRT81, AAK1, FANCD2OS, CA14, KIAA1191, COMMD1, MIR4426, FABP12, KAAG1,
LINC00029, CCDC159, BCAS4, DPY19L2P3, ANKRD13C, ATP6AP1, COPE, ADAM10, FBXO16, B3GNT5, ATAD5, CDH7, KDM5A, ATP6V0D1, KCNF1, DCTD, GMEB2, ABHD6, CLSPN, HHIP, CRABP2, KCNC1, FGF19, MID1, LMBRD2,
CUTA, ERAP2, ARFGAP1, CDK2, LLGL1, IK, ACTN3, LOC285484, AKAP13, CFAP70, ITPKA, MELTF-AS1, LOC100506023, BTN2A2, DENND6A, DCDC2, RTRAF, FAAP24, LCE5A, ANTKMT, HEY1, ARRDC1-AS1, ADAM12, C1RL-AS1, FBXL18,
ARSF, PLPPR5, ARHGAP23, COL4A2, A4GNT, ITGB2, ATP11C, GEMIN8, GALNT9, COQ8B, MIR3148, MIR199A1, POU2AF3, MIR1200, ANKHD1-EIF4EBP3, CLASP2, SAXO6, LOC148709, AKT1S1, ATP5F1C, LOC100505835, FCER1G, HMGA1P7, DCT, CMAHP,
KCNN3, GPR180, LINC02716, ADORA1, LCN2, FN3KRP, KLC1, JMJD1C, H3P6, LRRC43, CD69, D2HGDH, LEFTY1, MIR181D, GXYLT2, CLDN3, HMX2, BACH1, FRRS1, LRFN4, EMX1, HPS6, ABCC12, MIR592, DDX52,
GPR62, ANKS6, LOC574538, HHEX, GRP, ARHGAP25, KIF5A, LTK, DCAF8, CRADD, DDX4, C19orf73, IL7, IL2, LSM6, MIR4278, ASB10, FOXJ1, ACTR2, KIF17, LOC100129931, CWC25, CR2, EXOC1, C20orf202,
FXYD3, GALR1, MIR4744, LINC00862, C1orf21, APOE, AAA1, DLG1, CEP350, DDX3Y, LOC286114, MIR302D, HYKK, APOC1, GPX8, ACSS3, MIR4767, FXN, ASTN2, MAPK8IP3, BRCA2, NEBL, CSPG4, MIR876, DDO,
FAM131B, CBFA2T3, CARD8, DONSON, CCDC18, LINC00208, DDR2, IFITM10, KRTAP4-2, CACNG1, CDKL4, ARHGEF37, PRXL2C, ITGB1, ADAM33, CST13P, MIR3917, ARSJ, DAZAP1, AP4S1, FANCF, DEUP1, GNB5, DDX12P, IL6R,
AQP10, GTPBP1, LRRC3, ENTPD5, ASCL3, POLR1G, INSM2, CX3CR1, LOC728730, ALG10B, DEDD2, INPP5A, GFRA4, MIR3175, GTSF1L, MIR4713, BSN, DGAT2, CARINH, EXOSC1, KLHL8, CAMK4, CAPN14, KIF5C, LINC01553,
CCDC87, FBXW2, ETFA, CKS2, CLDN5, CYB5R3, MIR135B, ITGB7, SPATA31J1, MBD2, HSD17B3, CA11, CRLF2, LYRM7, HEXA-AS1, RACK1, ACER2, CACNG8, FCN1, MIR320C1, DDX42, FAT2, GPR3, NAXD, BCAM,
KRT25, IL31RA, IL1R2, ADAMTS15, MIR4634, CCR2, ADH4, KCNN2, KCNS2, IGFN1, DIRC3, LOC100131047, ANKRD36, ABITRAM, MDH1B, GUCA1A, MIR4514, EHBP1L1, GRIP2, APOL6, HYAL3, CCDC183, LOC652276, ATAD2B, CACNA1F,
IFNAR1, ISLR2, ADD1, GPR85, AKAP5, C12orf42, ABCG1, MIMT1, EXOC4, LOC100631378, KDF1, H2BC18, ARHGAP27P1, MIR542, EXOG, CCDC30, FTCD, CLCA4, MIR199B, ARID5B, CSAD, ERMAP, LOC646903, CYB5R2, CDK8,
ACOT1, IMPA1, ASTL, BCCIP, LOC647323, HIF1A-AS2, FAAP20, IP6K1, FLG, CTBS, HCAR3, COX19, C1orf50, INHBB, DLL4, ADGRF1, DNAH1, LYSMD1, DMXL2, BCL3, ATP1A4, LAMB3, LENG1, DENND2D, LOC730101,
DMRT2, GABRP, IRGQ, MIR4479, EIF3B, POGLUT3, B3GNT8, AP3S1, ALKAL1, ANKRD2, MIR1247, GLRX2, DDX19B, ARHGAP9, B3GNT7, HDDC3, FANCC, BRK1, MIR1249, MIR4716, KLK9, INHBA, CALM3, INSL6, EFNA2,
MYG1, MIR487A, HUWE1, SLC71A1, ATP6V0E1, EVI5L, GTF2IRD2, GPRC5D, WASHC3, MDH1, AKT2, COPS5, CDS2, HIGD2A, HEBP1, MIR567, HIRA, INTS1, ALX4, CHSY3, BAIAP2L2, MIR935, APOBEC4, FBXO42, EEF1E1,
LRIG1, EAF2, MIR129-1, ELK1, MIP, B3GALNT2, CFAP95, KLK7, MIR4711, CFAP69, MIR23AHG, KIF25, CENPP, MIR3152, C1orf141, EPM2AIP1, EEF2, EBLN1, MBLAC2, IQCB1, CHRND, KREMEN1, ART3, ARAP1, H3C12,
LOC100132891, AZU1, CTNNA1, CRISPLD1, EXOSC4, CDKAL1, DEMA1, ADAM28, LINC01465, BMPER, APBB1IP, ELFN1, CEACAM22P, ANKRD13C-DT, LPP-AS2, AP4M1, FIMP1, MIR154, MBD4, CSF2RA, LINC00472, MIR4636, DAD1, BZW2, ATAD1,
COQ6, IFNLR1, LRRC72, ABCG2, CHRAC1, ADCY8, CA8, LHX8, FSD1, MIR4307, KIZ, FOXL2, AGPAT2, LOC100505841, DNA2, EEF1DP3, MIR4692, ARHGAP45, ATMIN, IL3, PCARE, YWHAH-AS1, GDNF, CTAGE1, MIR4513,
MIR409, ACTBL2, KCNG1, MIR3184, CCDC50, GRIK1-AS2, LINC00574, ATRX, GOLT1A, IBA57, ANGPT2, ARHGEF39, DMGDH, GTPBP2, ACSL3, CELSR3, IPO4, DNMBP, MIR3690, FRMD6, CDC40, CCDC138, LRCH2, IRF3, ATXN7L3,
ANKRD39, MAP3K12, CPE, HACD2, CEACAM19, SELENOH, MIR3675, FAM234B, LOC200726, ACSM4, CLEC2D, DTHD1, KCMF1, SPEM2, MAPKAPK3, ICAM3, KIF12, ARL3, LOC155060, C1orf94, LOC100506124, ITPRIPL1, BIN3, COL5A3, CSN1S2BP,
LARGE2, NIBAN1, MIR4497, ERVV-1, GNAT2, GPR157, FABP7, COG1, LOC100506472, VCF1, MEGF10, MED9, MIR4323, BICDL3P, C22orf31, DDX59, INPP4A, APC, BLK, H2BC10, KMT2C, LINC01599, LIM2, FUT3, CLCN4,
LAMC1, EYA3, EFHC1, INTS5, AGO1, CDH19, EVA1C, KLHL14, RAMAC, CDRT7, GBP7, DIPK1B, CBLN4, KCNE5, FBXO24, CDC42SE2, AR, FXYD5, CAMK2N2, GBF1, CRYGC, ITGA2B, AQP6, MIR548AA1, HEMK1,
EPS8L3, DCAF13, BRINP1, H3C4, EVL, KCND2, CFAP53, MCM9, CACNA1E, MIR3911, CLCN1, C1QTNF3, H2AC1, KIF1B, MIR2682, ERCC2, CEP95, CUX1, MIR3907, NHSL1-AS1, COPZ1, LGALS12, ARIH2, TENT5A, LINC02913,
HMGN2P46, MIR4699, C1orf52, ETV6, KCTD12, GCKR, CIDECP1, MIR365A, ITPA, APEX2, GLI4, HECTD1, MIR4449, FAM168A, LOC220729, GNMT, GNG11, C2CD2, MIR2467, RIMOC1, ANO10, FAM174C, HYCC1, LETM2, MDM2,
MALAT1, CCDC89, GPR142, LIPG, GJA3, EPS8, CYP4F12, ABCA4, MIR4645, IL6, APOC4, EIF3F, GADD45GIP1, ENTREP3, DOCK7, CACNA1D, ABCG8, MIMS2, GPAA1, PALM2AKAP2, GLRA2, LOC146481, GABPB2, LRRTM4, FAM89A,
CILP, LOC100507472, MKRN9P, MCM6, FBXO44, MAPK11, GZMH, MIR1282, LOC100192426, ASB7, NKAPD1, DSCC1, KRCC1, AVPR1A, BORCS7-ASMT, LINC00184, CLDN18, ARGFX, MAGEA12, KRT75, ATP1B3, ACSL5, CISD3, FBXL19, DBF4,
CCL28, C6orf118, GEMIN7, LRRC70, CFAP100, FBP2, KDM8, EPS15, HPSE, MIR215, ARPIN, CPA4, GPR84, AKAP4, AASS, LOC388553, ADTRP, LOC642361, LRRC47, CDC25A, MAK16, BLOC1S4, ATP5F1D, LINC00303, KCNH2,
LRRC37A5P, ASH2L, DNAJA3, KIAA0513, MIR137, BCAT1, DMKN, EPHB4, ESM1, C1orf146, CHCHD4, ALG3, COMTD1, DEPDC7, CHRM4, AAAS, LINC00596, GPCPD1, ATP1A3, CYSLTR2, CLIC6, GPATCH3, ARPC5L, CYP7B1, LOC644145,
LRRC4, PVALEF, GABPB1, AGXT2, KDM4C, AKAP3, LOC153910, BBLN, CD302, CST6, GDE1, MB21D2, CAMK2N1, CACNA1S, IVL, LOC729911, C1D, ATP5PO, CATSPER2, CDKL2, LOC284294, MIR1260B, CAPN7, EIF1B, MIR519D,
ARSI, EXOC7, AAR2, ANKLE2, HPS1, KRTAP1-1, DUSP8, IKZF5, CSPP1, COBL, MIR4660, LRRC4C, MMD2, GFRA1, BCO1, KCTD9, MIR4321, KRTAP9-3, DSP, KRT14, C22orf23, TIMM29, C1GALT1C1, LOC100133286, HGD,
ANKRA2, GPR78, MERTK, LCN10, ENDOD1, MIR4301, COMMD6, ITPRIPL2, CSGALNACT1, C3orf85, MIR3606, ERBB4, B3GALT5, MIR3170, CTTN, AFTPH, CLC, CNTNAP4, ASIC4, ESR2, CDH1, MIR4322, ATXN7L2, MIR564, ANKRD26P1,
IFNA21, ACO1, FMOD, CEP43, CNOT7, ISX, ENO4, ERMARD, DNAJB3P, CFAP126, LAMB4, FAM86B1, GMDS, HNRNPU, IFT140, DENND10P1, DLEU7, M6PR, BTBD19, DCAF8L2, LINC02249, BLNK, CD52, MIR1250, FBXO11,
ELAVL1, MEOX2, DSPP, LOC728392, CST3, CDC16, MAP3K10, HNRNPUL2-BSCL2, CASP3, LAMA3, HOOK3, IQCF6, ARRDC1, GAREM1, HCFC2, MIR15B, DDX3X, EIF4G2, GNRH2, C2orf68, HAND2, BAZ2A, H1-5, LINC00158, ICA1,
ARMC3, KRABD3, MCF2L, FOXA3, FHL2, LDLR, GZMB, BTAF1, CA7, ARAP2, ACTL7B, GPATCH8, GPX1, MIR124-3, G6PC2, CNTNAP1, KLHL1, AGBL4, LRRC30, LONRF3, MIR4674, LOC283683, CHD6, BTN2A3P, MAPK1,
ECRG4, ATXN2, MIR556, IDI1, FAM219B, LOC93432, GAB2, ABHD2, ETF1, ELFN2, CCR6, PLPPR1, GLUD2, METTL13, L3MBTL4, GCNT2, EIF3D, ADGRF5, LHX4, LGALS7, DDX20, MED23, BAP1, GINS1, HEG1,
C11orf42, LOC158435, HES4, MLXIP, DDX11L2, FAM174B, HNRNPA0, KRTAP2-1, CCAR2, KLF5, MIR548H2, FAM219A, CD300E, CLIC2, GRB7, LCE4A, LILRB5, CIMIP5, BOLA1, LHFPL5, MIR4287, IFIT5, CTNNBIP1, KCNA2, CCDC82,
GABRR3, EIF2S2, GGCX, CRACR2B, MIR143, AZIN2, DDA1, ICOSLG, KRT20, COL27A1, MACROD1, CLASRP, CATSPER2P1, AHSP, BFSP1, INTS2, KLRF2, SANBR, PHETA1, FAM180B, CLPTM1, JAK2, MAOA, ENC1, CCDC73,
GRIP1, SLC49A3, LOC100130872, FAM234A, ESPNP, MIR423, MIR665, LOC646268, HMGN4, ATP1A2, FGF21, C11orf52, GPR139, ERG28, SPMIP6, COPB2, DORIP1, DNAAF9, LINC03033, BEX4, EIF2AK3, DND1, COL4A5, LOC339807, C1orf53,
LZTS1, CYP4X1, DNAH12, MIR4686, F9, LINC00467, MIR3977, ERP27, MIR125B2, LOC644189, CBLB, LTBP2, MIR449B, ACTB, C7orf33, LRRC75A, BASP1-AS1, FLJ30679, H2AC12, ATP6V0CP3, DMP1, CCDC47, GNPAT, HPD, LOC100128076,
MAP1LC3A, ABCA7, CELF6, LIG1, CALCOCO1, MIR181C, EIF3G, CD248, CLDND2, CHTF18, XTBD1, ADAT3, CD2AP, CHTF8, MIR4710, CTSG, DNPEP, HABP2, FBXL22, AHCYL1, BBS1, FNBP1L, GLS2, CNP, LRRC40,
LSM3, DAP3, LOC100652768, LOC728554, DEFB127, GSC2, BMAL1, LTN1, INTS8, AP1G1, COL7A1, DHX32, MIR217, DEFB135, MAP2K7, MIR3936, GSTM4, TENT5D, DNAI2, KRTAP1-5, ATG9A, CDH4, DPH2, ACY3, BARD1,
COA1, LOC285629, BPGM, CCDC191, COL4A1, GYS1, CST5, DAAM2, AQP2, BRD3, BTBD9, BLOC1S2, MMP13, CRAT, GPNMB, HBBP1, HIGD2B, CALHM3, MIR181A2HG, AK2, FBF1, LARP1B, MIR3134, GLTPD2, MRPL58,
ALPK3, KRAS, LOC90246, MIR4489, GABRA2, CCDC74A, ABHD14A-ACY1, HOTAIR, CTBP1-DT, CYTH3, CCDC78, KRTAP5-4, BSG, AHSG, EEIG1, CENPI, DHRS11, CRY1, GLIS3, GYG2P1, LYRM2, MIR4664, FAAH, KIF27, GAS7,
LARP7, HPS3, HAND1, ENTPD7, GCNT1, LOC100506713, ALG2, L1TD1, DHX57, COMMD2, FGB, MIR4783, BDKRB2, LOC100131655, MAPKAPK5, BSPH1, CRMP1, DNAJC5B, C1orf122, FAM225B, C20orf173, HMGN3, GLYAT, FMO9P, CDK3,
EHHADH, MGAT4A, FBXW4, LOXL3, CCDC157, DYNC1H1, ACKR5, MIR1265, MMP17, BMX, ADAMTS14, B4GALNT2, C2orf72, MIR889, MIR3131, IDNK, GADD45A, KIAA1328, CATSPER1, CASR, CNGA1, MIR4540, DPH1, METTL2A, H2BC9,
ADAR, GSTA7P, CARD18, HSPB2-C11orf52, ADO, LOC286189, ARID1A, HDHD3, CHCHD6, ANKRD18A, C3orf80, MARCHF3, LRRC71, DDX18, FAM162B, DALRD3, EGR3, LOC100505666, LHFPL4, CASTOR3P, WHRN, LOC441455, SLC71A3P, F10, KPNA5,
LRRTM2, COL6A1, LOC401177, LINC02389, CFAP44, MIR574, DXO, MIR4253, MIR4519, LRP10, CD99L2, KLHL24, DISC2, CCL23, ERP29, DNASE1L1, DHX29, LAGE3, KLHDC7B, LACTB2, AKNA, IRX3, LARP4, SACK1D, GPR19,
HIBCH, C19orf25, BROX, BRDT, AKR1C8, LRRC14B, ERCC4, CALB1, CD3E, EYA4, CLNS1A, ANGPTL8, ANKRD1, GPAT3, LGALS17A, EDEM1, ANKRD35, CHD8, LOC257396, ERCC6L, ANKRD44, ATOSA, CCL3, BICDL1, FAM167A-AS1,
HCAR2, BRSK2, BBOF1, MIS18A, METRN, GDI1, ANKRD22, LSMEM1, DHODH, CDK6, BTN3A3, RIPOR2, CD300LF, BORCS6, KLF17, MACROH2A2, KANSL3, ESYT1, CNN3, GPR146, MIR519B, MIR675, MIR30D, GATC, CRBN,
MIR586, CHM, LINC00028, DNAAF19, AKT3, CSNK2A1, C18orf63, EPS15L1, EFTUD2, ERCC6L2-AS1, JPH4, KCNK17, MBIP, LOC100130301, CCNI, CACTIN, LOC284023, DCLK2, FCRL1, LENG9, CTSD, IRAK1BP1, BCAP29, CABCOCO1, ABLIM1,
LOC284578, CNOT2, EMX2OS, LSM14A, LOC285819, MIR378F, DGKD, GPR87, COPG2, LYPD4, TAFA5, KRT42P, LINC00339, ATG12, FUT6, DFFB, ARL2, PHAF1, HS2ST1, MIR4659B, BAIAP2L1, LIPT2, MGC16275, GGA2, ITPR1,
C9orf152, CPLANE1, JAK3, B3GNT1, CPSF6, AQP3, CTXN1, ARMC1, EPHA6, DIPK2A, LUZP4, GALNT4, BUB1B, CD200R1, GORAB, GGNBP2, MIR3143, C2orf69, HABP4, GRK4, HERC5, BSCL2, LOC388942, LOC644656, BCO2,
COL23A1, ITGA6, INE2, MIR3691, FAM177B, FGF6, BNIP3, RESF1, LINC00111, CLK3, FABP2, BOK, ADAP2, EPC1, ITGB1BP1, CLEC3A, LIPH, FCER2, H1-6, LUC7L, PABIR3, CYBRD1, IL16, CXXC5, MIR767,
CALB2, H4C6, ADAMTS9, HSD52, ENDOV, HLA-DRB5, GSR, H3C3, BRS3, HEPH, MIR4703, BUD13, CBLN1, FEZ2, CASP14, ITGAX, LONP1, APOLD1, CES2, EGF, BRINP3, CDADC1, CD109, ANGPT1, LOC643441,
DPP8, IAH1, AKR1D1, KDM1A, ATP6V1E1, C8orf76, HVCN1, H3C11, EMSY, C12orf60, EOLA2, ASIC2, DYNC1LI2, KDM4E, DPF3, DGKZ, LAPTM5, GIPR, AGAP2, GNA15, CILP2, FGGY, LRRC8A, CIBAR2, MAP3K3,
DPRX, FBXW4P1, KIDINS220, LCE1E, METTL3, LCT, LOC440028, ASMTL-AS1, COL21A1, CELA3A, ATG2A, CD34, KCNB1, LIPA, COL17A1, MIR4500, MESP1, LELP1, CRB2, GINS4, LEPROTL1, KRTCAP3, DSCR4, MAF1, CTSA,
DNAJC30, ANGPTL1, EIF3M, LOC152225, FAM86C2P, MED28, CFAP184, AP5M1, CEP170B, LOC100507205, IQCN, CBR1, DEAF1, MIR2392, JADE3, HNF1B, EXOC3L1, MIR2052, KDM7A, FHL5, LYNX1, DMWD, GNPTAB, ARHGAP8, AFP,
AQR, ECHDC2, LMNTD1, CNKSR2, WDCP, LOC154872, FH, AQP11, IZUMO1, DNAJC8, DOCK9, MIR203A, CERS2, IL36A, GLRX, GUSBP11, AMELX, FBXW10B, CDK12, KCTD13, AIP, LOC339874, CCDC149, MIR4262, DDHD1,
IDH1, CSRP1, LOC644961, FLJ41941, CDK18, CREG1, MIR3122, FIGNL2, LOC100506585, KIN, MIR146B, ARPC1B, CECR3, HAS2-AS1, LYPLA1, KCND1, GTPBP3, HBP1, ACSS1, DCPH1, FAXC, EDNRA, ACKR4, EML4, MIR609,
LOC401127, LRRC14, CIMAP2, DNAJC25, AKAP8L, EGFL6, ATF1, IPO8, MIR613, EXD1, DDOST, BOC, ATRN, CCDC120, CCNJ, EGR4, LOC100128993, EIF2S3, COMP, MIR548AA2, MFSD11, LEMD2, GJA4, BEAN1, DEFB113,
HGFAC, CAPN6, ARHGEF26, EPSTI1, BRMS1, FARSB, DUSP14, BNIP2, CARD17P, GPR4, CD163L1, LINC00523, CTSO, ANKRD34A, ITM2C, AGBL1, MLYCD, PICSAR, LOC100270804, EHF, LARS2, BST2, EMID1, MFSD6, FNBP4,
FSTL5, KATNA1, MIR153-2, BRD7, DNAJC11, CARHSP1, CCND3, DIO1, MATN2, GABRA1, CDC25B, MTRES1, ARL14, ERLIN1, ATP5ME, GPR88, DRC1, LINC00583, LYST, CRACDL, LLPH, DEFB124, ME1, CDC6, CHMP2B,
FTMT, FLT1, FAM199X, KIFC3, LOC100506207, HNRNPA1, EPHA7, ASB8, ARVCF, DPY19L4, CASKIN1, CPT2, KRT10, MIR3189, EIF4E2, EPHX1, BPI, HSPA4L, CYP20A1, MECR, CLIP1, COX8C, HOMER3, BRICD5, LRRN4,
MGMT, CDKN1A, CLEC4G, LCE1A, CUX2, ISG20L2, LRRC27, GP9, LASP1, ITGA8, EIF1AX, DMRTC2, CGNL1, MIR196A2, CECR2, GJB3, HNRNPK, SPMIP2, CPS1, LDB3, FAM229B, ABCA11P, LINC00312, CLHC1, LRRC34,
WASHC2A, GINS2, DDX51, METTL23, COPZ2, FAM111B, DCK, IRF7, KRT79, LIME1, IHO1, GALNT13, CEP290, BICDL2, MARCKSL1, CSNK1A1P1, LAT, DTX4, ACMSD, LOC285000, IL22RA2, FBXL4, GORASP2, ADGRL1, IL12B,
TRMO, ANKRD33, HMGA1, HCFC1R1, MIR3667HG, DNAJA1P5, DHX30, INHBC, EPHA1, ABCB5, FCGRT, MIR1283-1, FOXL1, ARHGAP1, CETN1, CAMLG, MBP, DLX4, DAZL, ASS1, AKAP14, CD320, EPB41L4A-AS1, CHD9, LOC643542,
CDC42EP2, GGA3, IL4I1, KIF21B, LOC642846, MIR4510, QNG1, GFRAL, COQ4, LOC286367, FOXR1, MACROD2-AS1, CXCL11, ASB5, MIR1323, CLRN2, CCNG2, ARF5, B3GALT6, FAM185A, CYTH4, DOC2B, ATP5MC2, MIR3646, CAMKV,
MBOAT2, MIR516B2, HYCC2, ABHD17A, CRLF3, BARX1, GAL3ST1, CCNO, ENPP3, GNAO1-AS1, JMJD8, CAMTA2, MIR3671, DPYSL2, GNAS, CAMKK1, ARSK, AFG1L, ABHD1, FBLN5, MIR641, HDIP1, LOC100286922, FEN1, INPP5K,
ALOX15, KCNJ5-AS1, CHAT, ECM1, CXorf38, KLRC1, H4C3, BMPR2, SPMAP1, KIR3DL1, CFAP97, ZNF473CR, CA5B, GJA8, FBXO7, CLMB, CDR2, CCL13, FOLH1, KIAA0087, JPH2, FLT4, CGAS, C1orf159, LATS1,
GPX3, PHF24, CALML5, CRTC2, KCNA3, CCDC170, CDC123, CLRN3, LY96, GLYCTK, MGAT3, LAX1, ANAPC15, CCNE2, ADORA3, GRTP1, GSX2, CEP70, GMEB1, LAD1, CCSER1, KRTDAP, ITGA11, FSIP1, TMEM267,
C1QTNF9B, KLK11, COG3, KHDC1, MIR145, TRMT9B, DOC2A, CLEC14A, LCMT2, MIR345, LTC4S, AHSA2P, LRRC8D, MIR646HG, FLRT1, EXT2, MIR3677, CCDC22, PJVK, GNPDA2, ADGRB2, HGS, MIR4437, LINC00311, CLOCK,
LINC00222, LIG3, DCAF8L1, ANK2, CSTF2, ODAD1, CNTN6, MIR578, DTX2, MBOAT1, FLJ36000, KIF2A, FOXH1, MIR194-1, KRTAP5-9, LINC00161, C4orf33, MGC12916, KCNRG, LOC285626, ECEL1P2, DUSP9, SLC61A1, IFIT3, MAPK6,
DUSP6, GLE1, GTF3A, ABCB11, ERI1, ARPC3, IFNAR2, ASB11, EVX1, HIPK3, EIF3H, ITGAD, ELK3, MIR450A1, BPTF, CRHR2, GLT1D1, STEEP1, LOC400654, MIR1236, ABCA12, KRTAP12-4, WDR97, GNA14, LENEP,
HMG20A, MAGEB2, LOC643406, CMPK1, ITIH5, DCAF4L1, LOC100507537, ABHD18, COX16, HSPA1L, CHIC1, CKLF, CHST13, EXOC5, HAPLN1, INPP5J, CBLN3, DGKH, IFTAP, MAPK3, FAM138B, EP400P1, IL26, GARIN2, ASPSCR1,
ITGA5, GRID2IP, ATXN7L3B, MIR10A, D21S2088E, DDX55, GRPR, GNAT1, DNASE2B, CP, DKFZP434A062, AFM, LDLRAD3, LINC02860, C17orf75, EGFL7, GAS2L3, LAYN, ETNK1, KCNE4, LEMD3, CTDNEP1, ATP5F1A, CWC22, COPS2,
CHMP7, EIF2B5, MIR24-2, IL17C, CST7, ACSF2, EMB, GRIK2, DGKG, LINC00189, LAMP2, CHST6, CETN3, ENTPD2, ETNPPL, HAUS6, TENT5B, DESI2, MIR3941, LMAN2L, EDC3, MIR2861, MIER2, LEMD1, MDC1,
CROCC, GRK7, MIR4268, RIPOR3, REX1BD, GHRL, MIR4787, ACTN2, ANKRD31, GAST, LOC100128593, GBP5, MIR658, CYP3A5, LOC388692, AQP4, ARHGDIB, KLF11, ADAT2, LOC729950, KLHL38, FZD4, HOXA4, MIR3157, FOXD1,
VIRMA, GCM2, LPAR1, ADI1, EMC8, MGC2889, FMC1, MKI67, GSDME, ATP1B2, CCDC34, CA1, MIR203B, LCTL, C2orf81, GLYCAM1, HP1BP3, GPR22, MIEF1, BMP5, CABLES2, IGSF9, C1orf220, IBSP, ATG3,
MIR210, CNTF, ADIRF, CCDC158, CFAP74, GREB1L, ELOVL5, BBS7, C1orf35, CXCR6, KLC4, CDX4, EMCN, CMTM7, LOC100505782, MIR4790, AP1B1, CDH15, CDA, C6orf120, KRTAP4-5, FAM157B, MIR4488, MIR133B, MIR655,
BHLHE22, CFAP73, CD7, LLGL2, ADORA2B, GRWD1, MARCHF7, LOC100506314, LDAH, BCL2L10, BYSL, MIR4450, CIDEA, EGFLAM, C5orf34, LTBP3, KRTAP4-7, LCP2, ACADL, MICAL3, HSD3BP4, CHRNA2, LRATD1, CCN2, C10orf55,
DNAJC22, AHSA1, MIR520C, ASB16-AS1, GPHRA, CTSH, MIR4274, ALMS1, GAGE5, EFCAB10, DSCR9, GUSBP2, CUL3, CGB7, FGF7, HFM1, SHTN1, B9D1, C3orf38, FAHD2A, CTC1, CAPN13, FMN2, GTF3C2, AMTN,
ANKRD49, H4C5, MECP2, FBP1, CFAP57, GJC3, ATG4A, BIRC7, LYRM9, AKR1C1, DUSP2, MIR4263, LGALS14, DLGAP1, DCAF15, CCL16, FAM170A, COQ8A, TMEM272, IQGAP1, ID2, CCDC51, CEP131, HOXB8, KCTD19,
CYGB, FKBP2, GTF2IRD1, CENPE, ANKRD26P3, EXT1, DNAI1, FST, AQP9, SMIM26, ITPK1, CARD19, MAST3, MAN2B2, MAP1LC3B2, MIR1307, LOC150935, DEPDC1B, LINC02880, ARRDC4, CLUH, MIS18BP1, GPR171, ACBD7, HOMEZ
